Disease: PLG-related hereditary angioedema with normal C1Inh
Species: Homo sapiens
Database: Orphanet rare diseases and associated genes
Identifier: ORPHA:537072
Parent terms: is a Hereditary angioedema with normal C1Inh

Associated genes (1):
- PLG (plasminogen): disease-causing germline mutation(s), PMID:28795768
